L-methionine catabolic process
Saccharomyces cerevisiae S288C, Gene Ontology annotations

The chemical reactions and pathways resulting in the breakdown of L-methionine.

Identifier: GO:0009087
Synonyms: methionine breakdown; methionine catabolism; methionine degradation
Parent terms: is a sulfur amino acid catabolic process; is a L-methionine metabolic process; is a amino acid catabolic process; is a proteinogenic amino acid catabolic process
Aspect: biological process
Evidence codes: IMP mutant phenotype

Genes annotated directly (2):
- ARO10 (phenylpyruvate decarboxylase ARO10): involved in, IMP PMID:16423070
- SAM2 (methionine adenosyltransferase SAM2): involved in, IMP PMID:4585174
